Organism: Homo sapiens
Source: Harmonizome dataset GO Biological Process Annotations
Set type: biological process
Association: gene-biological process associations from curated gene annotations
Measurement: association by literature curation

Genes (14):
APLP2, APP, ARF1, ATOX1, ATP7A, ATP7B, CCDC22, MT2A, PRNP, SCO1, SCO2, SLC11A2, SLC31A1, SLC31A2

Gene set: cellular copper ion homeostasis
Any process involved in the maintenance of an internal steady state of copper ions at the level of a cell. (Gene Ontology, GO_0006878)
Link: http://amigo.geneontology.org/amigo/term/GO:0006878
